# Usher syndrome type 2D

Organism: Danio rerio
Source: Alliance of Genome Resources disease annotations
Evidence codes: IEA electronic annotation

An Usher syndrome type 2 that has material basis in by homozygous or compound heterozygous mutation in the WHRN gene on chromosome 9q32.

Associated genes (2):
- whrnb (whirlin b): implicated via orthology, IEA based on WHRN (Hsa), Whrn (Mmu)
- whrna (whirlin a): implicated via orthology, IEA based on WHRN (Hsa), Whrn (Mmu)

Identifier: DOID:0110840
Synonyms: USH2D; Usher syndrome, type IID; WHRN-RELATED DISORDERS
Parent terms: is a Usher syndrome type 2
